spliceosomal tri-snRNP complex assembly (GO:0000244)
Mus musculus, miEAA, GO Annotations indirect mature

microRNAs (12):
mmu-miR-125b-1-3p, mmu-miR-129-1-3p, mmu-miR-129-2-3p, mmu-miR-136-5p, mmu-miR-181a-5p, mmu-miR-1892, mmu-miR-1896, mmu-miR-223-3p, mmu-miR-335-3p, mmu-miR-34b-5p, mmu-miR-3961, mmu-miR-5120
